# response to 11-deoxycorticosterone (GO:1903496)

Organism: Mus musculus
Source: miEAA, GO Annotations indirect mature

microRNAs (2):
- mmu-miR-301b-3p
- mmu-miR-17-5p
